Organism: Drosophila melanogaster
Source: Alliance of Genome Resources disease annotations
Evidence codes: IEA electronic annotation

Associated genes (1):
- ocm (over compensating males): implicated via orthology, IEA based on TBX22 (Hsa)

Disease: Abruzzo-Erickson syndrome
A syndrome characterized by cleft palate, coloboma, hypospadias, deafness, short stature, and radial synostosis that has material basis in hemizygous mutation in the TBX22 gene on chromosome Xq21.1.
Identifier: DOID:0111826
Synonyms: ABERS; Charge-Like Syndrome, X-Linked; cleft palate-coloboma-deafness syndrome
Parent terms: is a X-linked monogenic disease; is a syndrome; is a Conductive Hearing Loss; is a Maxillofacial Abnormalities; is a Congenital Limb Deformities
